GO term: glutaminase activity
Species: Gallus gallus
Database: Gene Ontology annotations
Description: Catalysis of the reaction: L-glutamine + H2O = L-glutamate + NH4+.
Identifier: GO:0004359
Parent terms: is a hydrolase activity, acting on carbon-nitrogen (but not peptide) bonds, in linear amides
Aspect: molecular function
Evidence codes: IBA biological aspect of ancestor; IEA electronic annotation

Genes annotated directly (4):
- ASNS (asparagine synthetase (glutamine-hydrolyzing)): enables, IEA
- CAD (carbamoyl-phosphate synthetase 2, aspartate transcarbamylase, and dihydroorotase): enables, IEA
- GLS2 (glutaminase 2): enables, IEA; IBA
- NADSYN1 (NAD synthetase 1): enables, IEA
